# TP63-related ectodermal dysplasia spectrum with limb and orofacial malformations

Organism: Homo sapiens
Source: GenCC gene-disease validity submissions

Genes (1):
- TP63 (tumor protein p63): strong (autosomal dominant, PanelApp Australia) PMID:20556892

Identifier: MONDO:1040001
